# UDP-xylose transmembrane transporter activity

Organism: Macaca mulatta
Source: Gene Ontology annotations
Aspect: molecular function
Evidence codes: IBA biological aspect of ancestor; IEA electronic annotation

Enables the transfer of UDP-xylose from one side of a membrane to the other. UDP-xylose is a substance composed of xylose in glycosidic linkage with uridine diphosphate.

Genes annotated directly (1):
- SLC35B4 (solute carrier family 35 member B4): enables, IBA; IEA

Identifier: GO:0005464
Parent terms: is a pyrimidine nucleotide-sugar transmembrane transporter activity
